Organism: Homo sapiens
Source: miEAA, GO Annotations indirect mature

microRNAs (3):
- hsa-miR-412-3p
- hsa-miR-432-5p
- hsa-miR-544a

microRNA set: regulation of cellular amino acid metabolic process (GO:0006521)
